Transcription factor: ZNF518B (zinc finger protein 518B)
Species: Homo sapiens
Database: ChEA3 tissue library, muscle
Content: genes co-expressed with the factor in samples of this tissue

Co-expressed genes (300):
ZNF148, ERCC6L2, MAPK6, NBAS, AL109923.1, FBXO38, PIK3C2A, DMXL1, ZNF644, TBL1XR1, ZNF484, RAB3GAP2, PHACTR2, ITCH, POMK, RASSF8, LRP6, REST, ZMYM4, COG3, ATP7A, ZNF81, CEP120, LPGAT1, LEMD3,
ZNF189, PRMT9, FOCAD, LTN1, PPP6R3, ATR, PIK3CA, RANBP2, NAA35, DDX6, ARFGEF1, SKIC3, ZNF805, ARHGAP5, CCNT1, AP4E1, DNAJC13, PPP4R2, SPAST, SLC30A9, MGA, KLHL11, RYK, ZBED6, VPS54,
PHF3, WAPL, MLH3, ARFGEF2, ZNF614, MFAP3, RLIM, INTS2, AGGF1, ZNF451, CEP192, RO60, SKIL, SENP5, SLC30A6, OPA1, ZMYM2, CEP170, CSNK1G3, DHX32, RC3H2, SLK, BLTP3B, PWWP2A, AQR,
APLF, DICER1, MSANTD4, ZFP30, SENP6, TRAPPC11, ALMS1, CRNKL1, TRAPPC8, MIER3, PIK3R4, ATF2, PTAR1, TASOR2, CLOCK, CHD8, MIB1, ZNF281, PIKFYVE, WDR36, ASCC3, CEP295, SMAD5, FSBP, ZNF606,
APC, MAP4K3, DCUN1D1, LIN7C, N4BP2, IBTK, SWT1, BDP1, GDAP2, LRBA, CAMSAP2, ZNF627, CHIC1, RB1CC1, UBA6, ZBTB41, ANKRD26, RBAK, COG5, BNIP2, ZNF292, AASDH, ATM, CDK13, ZNF417,
UBE2CP1, PEX13, STAM2, MPDZ, CDYL, NEMF, LCORL, TMTC3, CARNMT1, ZNF792, ZKSCAN5, EXOC2, GOLGB1, TRIP11, USP34, SP3, LARP1B, G3BP1, MTRNR2L12, SUDS3, BRWD1, ZNF12, ZZZ3, TMEM184C, TNKS,
VIRMA, ZNF639, ARID2, TAS2R31, PIGN, RBM27, CD2AP, MSH3, MED23, PTP4A1P3, ZSCAN12, ACTR8, HEATR5B, STAG1, RNF180, ZNF418, MAP2K4, LMBRD2, MAGI3, SOCS6, FANCM, NCKAP1, OTULIN, TRIM33, TGS1,
VCPIP1, APPBP2, ATRX, BPNT2, UTP14C, GTF2E1, COP1, ITPR2, MAN1A2, TPR, ZDHHC17, ZDBF2, ZNF772, RLF, CACUL1, EVI5, ZBTB11, NBEAL1, MFN1, SBNO1, PDS5A, DENND4C, TP53BP1, SNX13, ZNF112,
PPP1R12A, PANK3, TLK2, PAFAH1B2, SLC39A10, ANKRD17, ZFYVE16, BTBD7, MALT1, PTK2, ZNF134, TOP2B, NSD1, TAS2R50, RANBP17, ZNF510, RNF6, UBR1, EDEM3, CHD9, BMPR1A, RP11-176H8.1, TOPORS, CLTC, RPS6KC1,
AASS, KDM5A, ZFR, CMTR2, FAM135A, MAPK8, SOCS4, MTREX, DCP2, DENND1B, ZSCAN20, QSER1, SCAF11, NRIP1, BIRC6, USP45, RAPGEF2, HNRNPA1P29, LMBR1, ZDHHC21, CCDC6, MTRNR2L8, RAB33B, TBC1D31, RNF19A,
FNDC3B, ODR4, ZBTB1, MTMR9, SEC23A, SMARCAD1, MCC, DIP2B, AKAP11, MPHOSPH9, FBXW11, CDK8, SPICE1, RNGTT, RP11-406H23.5, CEP97, SF3B1, GAPVD1, ZBTB34, SNAPC3, VCAN, ZNF649, PMS2, RBM41, CCDC7,
SLC2A3P1, ATAD2B, CPLANE1, ZSCAN29, CAND1, ICE1, ANKRD13C, ZNF624, DOP1A, G3BP2, SETX, KATNAL1, EPM2AIP1, TAS2R19, UTP20, RP11-192M23.1, ZNF587B, ZNF460, AL356053.1, NAA15, NSD3, AC083875.2, CPSF2, ZNF407, BLTP1
